Gene set: PAFAH1B1
Species: Homo sapiens
Database: Harmonizome dataset Pathway Commons Protein-Protein Interactions
Description: platelet-activating factor acetylhydrolase 1b, regulatory subunit 1 (45kDa). This locus was identified as encoding a gene that when mutated or lost caused the lissencephaly associated with Miller-Dieker lissencephaly syndrome. This gene encodes the non-catalytic alpha subunit of the intracellular Ib isoform of platelet-activating factor acteylhydrolase, a heterotrimeric enzyme that specifically catalyzes the removal of the acetyl group at the SN-2 position of platelet-activating factor (identified as 1-O-alkyl-2-acetyl-sn-glyceryl-3-phosphorylcholine). Two other isoforms of intracellular platelet-activating factor acetylhydrolase exist: one composed of multiple subunits, the other, a single subunit. In addition, a single-subunit isoform of this enzyme is found in serum. [provided by RefSeq, Apr 2009] (NCBI Entrez Gene Database, 5048)
Link: http://www.ncbi.nlm.nih.gov/gene/5048
Set type: interacting protein
Association: protein-protein associations from low-throughput or high-throughput protein-protein interaction data
Measurement: association by data aggregation

Genes (240):
ACTB, AJUBA, ALB, ALDOA, ANGPT2, ANKAR, ANXA2, ASNS, ASPH, ATIC, ATP1A1, ATP5F1A, ATP6V1G2, AURKA, BICD2, BOLA2, BPNT1, CAB39, CALB1, CALCOCO2, CALM1, CALU, CAPN2, CAPNS1, CAPZA2,
CCNB1, CCNB2, CCSER2, CDC42, CDIPT, CDK1, CDK11A, CDK11B, CDK2, CENPF, CEP290, CKB, CKM, CKMT1A, CLIP1, CNTNAP2, CPLX1, CRISPLD2, CSNK2A1, DAB1, DCD, DCTN1, DCTN2, DCX, DDAH1,
DISC1, DIXDC1, DNAI1, DNAJA1, DNM1, DPYSL2, DRC4, DSG1, DSP, DTD1, DYNC1H1, DYNC1I1, DYNLL1, ECH1, EDIL3, EEF1A1, EIF5, EIF5A, EMD, ENO3, ERC2, ESPL1, EXOC1, EXOC4, FAR1,
FBXO2, FH, FLG2, FLNA, FLNC, FSCN1, FYCO1, GAPDH, GDI1, GDI2, GEMIN2, GEMIN4, GNAI1, GPC4, GRB10, GSTM1, GUK1, HADHA, HADHB, HBA2, HIRIP3, HMGB3, HNRNPA2B1, HNRNPF, HRNR,
HSP90AA1, HSPA5, HSPA6, HSPA8, HSPA9, HSPB1, HSPH1, IGHG1, IQCB1, IQGAP3, ISG15, ISOC1, ITGA11, KARS1, KATNA1, KATNB1, LDHAL6A, LOX, LPCAT2, LTN1, MAG, MAP1B, MAP2, MAPRE1, MDH1,
MRPL16, MSN, MSR1, MYH9, MYO1C, MYO1E, NAP1L1, NDE1, NDEL1, NEFM, NUDC, NUDCD2, NUDT3, NUP188, OXCT1, PAFAH1B2, PAFAH1B3, PAK2, PAPSS1, PCP4, PCP4L1, PDE4B, PDE4D, PDIA4, PEA15,
PEBP1, PFDN2, PGAM1, PGD, PGK1, PLS3, PPP1CA, PPP1R18, PPP3R1, PRDX1, PRKDC, PSMA1, PSMA2, PSMA3, PSMA4, PSMA5, PSMA6, PSMA7, PSMB1, PSMB2, PSMB3, PSMB5, PSMB6, PSMB7, PTPN11,
QDPR, RAB14, RAB1A, RAB35, RAB3C, RAC1, RCN2, RELN, RHOA, RNH1, RPA2, RRBP1, SEC16A, SERPINH1, SGPL1, SH3BGRL2, SKP1, SLC25A10, SLC25A3, SLC5A3, SMN2, SNRPD2, SNRPF, SPATA24, SQOR,
STAG2, STXBP1, SUMO1, SUMO2, SVOPL, SYN2, SYNE1, TATDN1, THBS1, TMOD3, TNIK, TPI1, TPM2, TRIM21, TUBA1A, TUBA1B, TUBA1C, TUBA4A, TUBA4B, TUBB, TUBB2A, TUBB3, TUBB4B, TUBB6, TUBB8,
TWF2, UBC, UBE2K, UBE2V1, UBE3B, UBXN1, UCHL1, VAMP2, VLDLR, WDR5, XPOT, YBX1, YWHAB, YWHAG, YWHAH
